Disease: hepatoblastoma
Species: Saccharomyces cerevisiae S288C
Database: Alliance of Genome Resources disease annotations
Description: A malignant neoplasm occurring in young children, primarily in the liver, composed of tissue resembling embryonal or fetal hepatic epithelium, or mixed epithelial and mesenchymal tissues. (Stedman, 25th ed)
Identifier: DOID:687
Synonyms: HBL; hepatoblastomas
Parent terms: is a liver cancer; is a Complex and Mixed Neoplasms
Evidence codes: IEA electronic annotation

Associated genes (1):
- NAP1 (histone chaperone NAP1): marker via orthology, IEA based on NAP1L1 (Hsa)
